# positive regulation of T cell activation (GO:0050870)

Organism: Danio rerio
Source: FishEnrichr library GO Biological Process 2018
Set type: genes annotated to a Gene Ontology biological process

Genes (11):
- si:ch211-241b2
- si:ch211-215c18
- il6st (interleukin 6 cytokine family signal transduce)
- si:dkey-22i16
- si:dkeyp-69c1
- si:dkey-15j16
- hhla2b
- thy1 (Thy-1 cell surface antigen)
- hhla2a
- si:ch211-24o10
- LOC103909728 (uncharacterized LOC103909728)
